# CAGUGUC

Organism: Homo sapiens
Source: miEAA, miRBase Seed family mature

microRNAs (1):
- hsa-miR-6733-3p
